Organism: Caenorhabditis elegans
Source: Alliance of Genome Resources curated wild-type expression

Genes expressed here (30):
- ace-2 (Carboxylic ester hydrolase): (Nematoda Life Stage, in situ reporter) PMID:26705699
- ceh-100 (Homeobox domain-containing protein): (L4 larva Ce, expression assay) PMID:32814896
- ceh-13 (Homeobox protein ceh-13): (L4 larva Ce, in situ reporter) PMID:32814896
- ceh-18 (Homeobox protein ceh-18;POU domain protein): (L4 larva Ce, in situ reporter) PMID:32814896
- ceh-20 (Homeobox protein ceh-20): (L4 larva Ce, expression assay) PMID:32814896
- ceh-21 (Homeobox protein ceh-21): (L4 larva Ce, in situ reporter) PMID:32814896
- ceh-30 (Homeobox protein ceh-30): (L4 larva Ce, in situ reporter) PMID:32814896
- ceh-38 (Homeobox protein ceh-38;One cut domain family member): (L4 larva Ce, in situ reporter) PMID:32814896
- ceh-39 (Homeobox protein ceh-39): (L4 larva Ce, in situ reporter) PMID:32814896
- ceh-41 (Homeobox domain-containing protein): (L4 larva Ce, in situ reporter) PMID:32814896
- ceh-44 (Homeobox protein cut-like ceh-44): (L4 larva Ce, expression assay) PMID:32814896
- ceh-48 (One cut domain family member): (L4 larva Ce, in situ reporter) PMID:32814896
- ceh-58 (Homeobox domain-containing protein): (L4 larva Ce, expression assay) PMID:32814896
- ceh-74 (Homeobox domain-containing protein): (L4 larva Ce, in situ reporter) PMID:32814896
- ceh-82 (Homeobox domain-containing protein): (L4 larva Ce, in situ reporter) PMID:32814896
- ceh-88 (Homeobox domain-containing protein): (L4 larva Ce, in situ reporter) PMID:32814896
- ceh-89 (Homeodomain-only protein): (L4 larva Ce, expression assay) PMID:32814896
- cho-1 (High-affinity choline transporter 1): (Nematoda Life Stage, in situ reporter) PMID:26705699
- coq-8 (Atypical kinase coq-8, mitochondrial): (Nematoda Life Stage, in situ reporter) PMID:16412698
- lin-41 (Protein lin-41): (Nematoda Life Stage, expression assay) PMID:35622497
- mab-5 (Homeobox protein mab-5): (L4 larva Ce, in situ reporter) PMID:32814896
- nsy-7 (Transcription factor nsy-7): (L4 larva Ce, in situ reporter) PMID:32814896
- unc-17 (Vesicular acetylcholine transporter unc-17): (Nematoda Life Stage, in situ reporter) PMID:26705699
- unc-4 (Homeobox protein unc-4): (L4 larva Ce, expression assay) PMID:32814896
- unc-53 (Adapter protein unc-53;Calponin-homology (CH) domain-containing protein): (Nematoda Life Stage, in situ reporter) PMID:12091307
- unc-55 (Nuclear hormone receptor unc-55): (Nematoda Life Stage, in situ reporter) PMID:23376536
- unc-62 (Homeobox protein unc-62): (L4 larva Ce, in situ reporter) PMID:32814896
- unc-8 (Degenerin unc-8): (Nematoda Life Stage, in situ reporter) PMID:33378642
- zag-1 (Zinc finger E-box-binding homeobox protein zag-1): (L4 larva Ce, in situ reporter) PMID:32814896
- zfh-2 (Zinc Finger and Homeobox;Zinc finger homeobox protein 4;Zinc finger protein): (L4 larva Ce, expression assay) PMID:32814896

Structure: AS1
Ventral cord motor neuron, innervates dorsal muscles, no ventral counterpart
Identifier: WBbt:0003925
Parent terms: is a AS neuron; is a retrovesicular ganglion neuron
